microRNA set: NONHSAG047924
Species: Homo sapiens
Database: miEAA, NPInter precursor

microRNAs (1):
- hsa-mir-451a
